methylcrotonoyl-CoA carboxylase activity
Arabidopsis thaliana, Gene Ontology annotations

Catalysis of the reaction: 3-methylbut-2-enoyl-CoA + ATP + bicarbonate = trans-3-methylglutaconyl-CoA + ADP + 2 H+ + phosphate.

Identifier: GO:0004485
Synonyms: MCCC activity
Parent terms: is a CoA carboxylase activity
Aspect: molecular function
Evidence codes: IBA biological aspect of ancestor; IDA direct assay; IEA electronic annotation

Genes annotated directly (2):
- MCCA (methylcrotonyl-CoA carboxylase alpha chain): enables, IDA PMID:12068107; IEA
- MCCB (3-methylcrotonyl-CoA carboxylase): contributes to, IBA | enables, IEA
